Organism: Rattus norvegicus
Source: Alliance of Genome Resources disease annotations
Evidence codes: IEA electronic annotation

Associated genes (1):
- Dnah1 (dynein, axonemal, heavy chain 1): implicated via orthology, IEA based on DNAH1 (Hsa)

Disease: spermatogenic failure 18
A spermatogenic failure that is characterized by sperm flagellar morphological abnormalities that has material basis in homozygous or compound heterozygous mutation in the DNAH1 gene on chromosome 3p21.
Identifier: DOID:0070165
Synonyms: SPGF18
Parent terms: is a autosomal recessive disease; is a spermatogenic failure
